Transcription factor: MAFF (MAF bZIP transcription factor F) (part 3 of 3)
Species: Homo sapiens
Database: TFLink, small- and large-scale evidence

Targets, continued:
HSPA1A, PPOX, CCAR2, MARCHF8, SNX5, ZER1, SLC33A2, SCAMP2, MKKS, EXOC4, CCNC, MTIF3, DENND2D, AARS2, C19orf48P, EXOSC2, CASS4, BPHL, TMEM232, HMGB1, FCGR2A, EEF1AKMT4-ECE2, HECW2, ZNF350, ZNF280C,
HDAC4, THOP1, SLCO6A1, DNAJB13, NFXL1, NOP10, CACUL1, EPB41L4B, ZKSCAN4, OAZ3, SYCE2, C11orf24, ENTPD1, UNC80, C1orf105, MYH7B, PUS1, HDAC9, RUNX3, MISFA, TXNDC16, LGALS3, RACK1, GSDMC, ADAR,
TREX1, ZNF511-PRAP1, CCDC85A, CSNK2A1, ASB1, ZNF300, PGAM1, NOP53, DZIP1, TMEM234, ARHGEF11, CRYBB3, PARG, MRPS18C, MTRR, TFRC, ANKRD11, KRT13, SH3RF2, HIP1R, CEBPB, CDK11A, FAM222B, QTRT2, EFCAB6,
RBM39, AKAP1, NPRL2, CFAP43, PLEKHF2, ATP5MF-PTCD1, LRP12, AP3B2, PDLIM5, KIAA0319L, NR2C2, CCDC97, HAS2, PLAAT4, DCP1B, SPTSSA, ROM1, SURF6, NCAPG2, SPIN2B, MYC, RPA1, TMEM141, PFKFB4, LIPH,
L1CAM, RNF141, BLVRA, DYNC2I2, ERBB4, URGCP, CIC, CHID1, PSMD9, RFC1, UBASH3A, GLIPR1L2, KCND1, BTBD19, PSME1, SLC39A1, DPAGT1, NYAP1, ZBTB25, SCN10A, APPBP2, EXD1, BTAF1, ZNF785, USP43,
TEP1, AKT1S1, GRAMD2A, ANKRD13A, HDHD5, UNKL, NAXD, GDPD5, RALGDS, BCKDHB, IER5, PTPRCAP, NUP37, EIF3L, SAP18, TRMT10C, SEC22B, CREG2, ASL, MAT2B, CBX5, SMARCC2, SUPT3H, RNMT, SCOC,
WDR6, SLC35B1, DDX19B, TIMM17B, RASSF1, GALE, ZNF425, GALNT10, RCC1L, TANGO6, GPR62, RBM41, ADAMTS6, ZNF326, UNC13A, FAM3B, TMEM87A, PLK2, FYN, CLSPN, MSRB1, NDUFAF3, ARMC9, RNF8, GADD45B,
BACH1, DHFR2, RABIF, MRPL1, MTF1, ENO3, ARF3, CTNS, CLEC14A, ZNF878, DOP1A, EYA1, FAHD2A, MEX3D, MMP13, VARS1, SH3GLB1, ERO1B, NHSL3, CDKN1C, LETM1, UBA6, HSPE1, MRGBP, MAPK8IP3,
RRAGB, KANSL3, CENPT, ENTREP3, STAM2, COL9A3, MAN1B1, CHCHD6, MTTP, HMGA2, TMEM52, VTI1A, MEIS2, NKTR, RAB23, CHSY1, ANAPC5, COX16, FAM78B, GABRB3, FAM193A, CALM3, CDK10, ZFP69B, MGLL,
MBLAC2, RFX8, MAK, ZZEF1, ZFPM2, RRM1, ACTR1A, HOXA11, HYAL4, DGAT2L6, CREBZF, NRSN2, DOLPP1, LANCL2, NRL, H2AZ1, MFAP3, SNTG1, SLC9A7, GPHB5, ALOXE3, TOM1L2, KIDINS220, TBC1D20, NMRAL1,
NEDD1, SNAI1, TMEM248, NOB1, SH2D7, WNT5A, HMBS, STX18, DYNC1I2, ZNF823, VCPIP1, UNC119, MICOS10-NBL1, GEMIN5, ZNF441, YIPF2, GATB, ALAD, FSIP1, WDCP, ZBTB35, UQCR10, CCDC69, EDC4, SH3BP5,
USP37, MTF2, ZFAND2B, TOR1AIP2, CARS1, LAMA5, UNC50, MMP15, RNF181, ELOB, DCAF17, AFTPH, KIR3DL3, TESK2, COPB2, CCNF, SSX1, CEP170B, TBX6, TTPAL, EPGN, TADA3, INPP4A, CBX1, PDE8A,
CHCHD4, MYRFL, TRIP10, CKLF-CMTM1, DHTKD1, MAP3K3, EIF4G3, DACT3, VPS28, GOLGA1, SLX9, ZNF35, LYRM2, NANOS1, WAPL, ACAD10, DCP1A, SLF1, STX2, PPARA, TAOK2, INPP5K, UBE2A, RNFT2, VWA7,
CLIC2, SFR1, IL4I1, TMCC1, CTH, REPIN1, BDKRB2, MAVS, PLEKHM3, DHRS12, TEX10, RAB27A, MTG1, SARDH, DNAJC5, NAA60, PIH1D1, UBE2J2, RALGAPA1, SRFBP1, FAM171A2, MAMSTR, G3BP1, PTH, ZFP64,
ZNF547, TXNDC12, MYO10, OAS1, ARHGAP1, ZFP36, NDUFB5, SH2D6, DCAF7, ISG20L2, TRIP6, C1orf74, MINDY1, TMEM37, SIPA1L2, MEF2A, ALDOB, C10orf67, G6PC3, APOBEC3A, UGT2A3, EEF1G, UBR5, MINK1, RBM45,
ZNF48, AKR1B1, CAMSAP1, PDRG1, C8orf44, MLXIPL, PALM3, TMTC3, GLRA3, CAPS2, GTPBP1, NWD1, EEF1E1-BLOC1S5, PEMT, USP2, UGGT1, KIF2C, OBI1, COL27A1, PRPF38A, DIO2, RNF146, CTR9, SDC4, PRELID2,
ADGRF3, ANGPTL6, LSM14A, INKA1, GGCX, SAXO2, ZNF770, TXNDC9, TIPE2, DDX46, EMG1, ACE, PCNT, NRG3, TESK1, TUBG2, H2AC6, CFAP276, FAM43A, STAT5A, AGR2, GRB2, AGTRAP, PPP2R5C, GLRX5,
SLC35E4, TRPV2, KLHL18, TXLNB, STYXL1, FAM81B, FLII, PDK3, FTSJ3, IQANK1, NXT1, SSR2, SULT1A1, NGDN, LRCH3, TDRD10, KDM2B, BTBD2, FZD3, SNX29, PCBD2, DDX27, PRPF8, CAPNS1, GTF2E2,
BRD3, GCH1, FAM161A, PHKG2, GSTA2, SPOUT1, SGF29, APOC2, METAP1, SARNP, MGA, METTL3, NR0B2, EXOC8, DENND6A, ABI1, ATG4A, ETDC, ZDHHC12, EVL, PCNX3, DYSF, TNFRSF8, CCNT2, USP19,
DHX33, OGT, EIF1B, PCDHA10, ATL3, ZNF346, ATXN7, YWHAQ, PPP1R14B, COQ5, ORC5, VWA8, TMOD3, NUP85, PCMT1, ARAP1, H2BC5, ANAPC7, C1S, CST9, SOX14, DNAAF10, CAPRIN2, CILK1, GATM,
SUFU, C6orf89, E2F2, ANGPT2, SUPT5H, RPL22, RPL17, TFG, PABPN1, SNX25, ARRDC2, H1-2, LCMT2, ZMYND8, TNRC6C, FUT2, HDLBP, BICRAL, UBE2E1, CD2BP2, EFNA3, NQO2, EHMT1, CHERP, HNRNPC,
NDUFA7, PEX26, RAB3IL1, CEP89, TERF2IP, ATR, MTA3, DNASE2, C1orf226, CRISPLD1, SLC34A1, MAL2, PPP1R14D, PIK3R2, ACTB, PKN2, ORMDL3, TCEA2, INSIG1, PACC1, PIGY, UBXN2A, CEACAM4, FIGN, GTF2H3,
PLRG1, PSMB10, RASAL1, MSH2, ZNF555, EBPL, PBRM1, SLC35F2, PNPLA7, DKFZp434P228, KLHL40, SPAG16, SAE1, NAA10, EIF5, JUND, KIAA0513, GNAT1, NME7, PCIF1, TAS1R3, ANKRD12, ESF1, COPA, ADGRA3,
NR3C2, XIAP, MDM2, ESYT1, H2AC11, RARB, SH3KBP1, ZNF784, AMT, TMTC2, CKAP2L, PDCD6, MR1, DDAH1, WBP2NL, RBBP6, POLR3C, RNF169, ARHGEF12, BAG4, CCNB1IP1, CLEC3B, ASB6, MBTPS2, NUP155,
BPTF, DSTN, TMEM190, ARFIP1, CDK12, IL5RA, DNAJC6, CASTOR1, RGS12, REV1, CRYZL1, DNAAF6, PRAG1, CLCN3, RIMS2, AKAP7, LSM12, DRC4, SNX3, HOMER1, CLIP4, AOPEP, ZNF148, UTS2B, B3GALT6,
CIMAP1C, ZCRB1, BRPF3, SPRY1, TRAPPC2, TLN2, BCAS2, POLG2, EPG5, ZCWPW1, SEPSECS, ALDH1A1, TGS1, BHLHE40, KMO, FGA, MKNK2, CENPO, CRTC2, ZNF394, SLIRP, FASTKD1, LMBRD1, PDE7A, PPP6R3,
SCYGR1, SNAPC1, CIAO2A, NTRK1, SLC1A2, MYL11, APLF, HMGB2, GH2, PIGA, ARID2, EXOSC6, TMEM256, PPP2R5D, ACOT13, EPS8L1, GON7, TIMM22, MAFB, CPO, TSPAN17, COX5B, CLCN2, CNTROB, UBE2V2,
SRSF7, RRS1, MYO19, THOC6, SH3GL2, BAG6, AKAP19, ALG10, GNA13, MCRIP1, DYNLT4, RBM3, MAP2K7, GRM5, LBR, SNRPA1, SERPINE1, MRPL50, TBP, POLD2, GPATCH8, UTP14A, AJUBA, HSD17B10, FRYL,
WASHC4, CLEC2B, KRR1, ZNF695, BTRC, CLHC1, RNF40, ABCC3, PDHB, FIBCD1, LYPD3, MTA2, EGR1, KLHL41, CHMP4B, EOLA2, NUAK1, LTBP1, PTK7, ODF2, TFPI, F11, EWSR1, ZNF556, SIDT1,
PCDHA8, UQCC2, PREX1, RAB33A, PXMP2, ZFP36L2, NGLY1, BSND, MAPK14, SH2D3A, RNGTT, NUDT18, NDUFA8, TUSC2, NCBP3, NINJ1, PANX2, TUBA1B, AK5, PANK4, OSBPL1A, ARIH2OS, ZNF564, DNAAF2, RALGPS1,
MICAL3, FYCO1, MRI1, HEATR1, POR, SYNE1, CNTFR, ATP6V1F, INO80E, MUC1, STK16, DUS1L, TSPAN5, PPP1R3G, SLC12A9, TMX2, ELL, MAP3K14, SMIM13, CERK, MAFG, ST3GAL5, CLDN1, CYP27B1, RHPN1,
RUVBL2, HNRNPA0, PNRC2, NUDT2, PMF1, DAPP1, MBD4, MRPL46, SNX2, RNASEH1, BOD1, MKNK1, ARRDC3, PROSER1, STX6, XTBD1, FUCA2, TOR1B, SMCO4, ZCCHC17, PSAP, SLAIN2, EZH1, UQCRC2, TUT4,
FKBP3, PAX9, MORN1, PPP2R3C, AQP5, ARHGDIA, EIF2S1, GPNMB, EMC2, B2M, TIMM21, RC3H1, TFB2M, MYNN, RTTN, USP9Y, INO80B, SH3BP5L, BRI3, STX16-NPEPL1, TPMT, LYPD5, POPDC3, RABEP2, PTGR3,
TMIE, NUP54, BORCS6, ANKRD16, STOML1, DYNLT2, LARS2, TNNT1, SETMAR, WSB1, ARID5B, SMU1, ZNF575, CEP152, WDR53, DDX47, TMPO, VAC14, MTMR12, HIBADH, NAGPA, ABCB9, HACD2, CXorf58, WIPF2,
KCTD14, YARS2, UQCRH, APPL1, C8G, LPGAT1, HEATR3, LSM11, GDF15, EMC4, ZC3H6, PHGDH, TLR5, ZNF174, NCOA4, PLIN3, PLXNB1, IQGAP1, RNASEH2A, CNBD2, DCUN1D4, B4GALT1, TMEM62, RPS6KA4, EEF1AKMT3,
SNRPC, C5orf47, CPAP, TKFC, TGFBR2, CEBPZ, IL32, NKPD1, ACOX2, ADGRF1, CENPF, DNAI4, APOC1, EEF1AKMT1, METTL23, RRP8, LENG1, TAF11, ADCY7, LEMD1, OR2A2, CEP20, ISLR2, COTL1, CDC16,
APBB3, IRGQ, NSMF, RPL12, RPS19, GCN1, KDSR, MRPS6, PPP1R21, ZNF891, ZG16B, ANO6, ZNRD2, PTPN6, UBE2D1, FAM216A, SOCS1, NUP62CL, RTF2, TSPAN13, MUC2, POC5, CLEC16A, ZFYVE26, SDC3,
PBX3, OR52M1, IL1R1, PIGX, CDC6, UBE2D4, GPR108, TM9SF1, ATOSB, SLC31A1, ANTXR2, UNK, CEP250, EPS15, NUP93, LINC03040, SERPINA1, KIF2A, KRABD4, NEK2, PPM1J, KANSL2, IGSF21, TNFAIP1, AP4M1,
PPIB, RPL13, HTATIP2, CCDC32, FHOD1, MRPL42, RDH14, ATP5MC1, NUGGC, FAM111B, TBX15, TTC12, ZNF282, MRRF, GPBP1, RAB3GAP2, CNIH1, DCUN1D2, YIPF3, PDCD2, USP24, RHOT2, PJVK, CPSF1, BAP18,
SS18L2, TACO1, INTS1, ZNF443, WSB2, EGLN2, ABHD5, MRPS34, TBCCD1, UBE2K, TIGIT, GUSB, SPRYD3, XRRA1, ULK3, PLEK2, RECQL, SLC50A1, ZNF843, PRUNE1, POU6F1, COL4A6, NOS1AP, CSNK1D, ORMDL2,
PCGF5, PI3, CDX1, GPR148, GPR21, TRIM56, CCDC18, MRPS31, RPS14, TMEM106A, UMODL1, RBMS2, ABCA4, SCLT1, TRIP13, TTLL4, PDCL, PHLDA2, TRAK2, TUFT1, METTL4, TRADD, LIN37, SPTA1, ATG3,
CFAP141, GLI4, SIGLECL1, ETFDH, SON, TCP11L2, RPL7L1, ASB7, CFAP61, CDCA2, COA5, DCAKD, TMEM50B, BMAL2, WDR54, FIRRM, RAB6A, RPN1, MTHFD1, TNRC6B, APOOL, MRPL18, ANKHD1-EIF4EBP3, IL18RAP, TSR1,
CCDC124, PROKR1, HACL2, PACS2, SMOC1, GATC, MMGT1, PTPN23, LTO1, CEP57L1, SAMD4A, SLC26A6, DEFB134, MAP3K8, SPATA17, XRCC6, MICALL2, LIG3, TRIAP1, GADD45A, NUFIP2, ATP7B, FDXR, CCDC34, COQ8B,
ZNF799, LYSET, CALU, CMTM8, DGKG, STK26, SYCE3, GRAMD1B, MMP9, NRROS, COX8A, ZNF322, NNMT, ABCB10, SLC25A52, PARP16, SPAG8, CXCL2, NHLRC2, LRRC14, OCIAD2, IFT88, TMEM131, TRA2A, IST1,
COLGALT1, NPM3, MC5R, IRX6, CD8A, KCNJ11, WDR41, PAXX, MDGA1, CD58, PPP1R9B, PAK4, ACOX3, KIAA0586, KDM5C, RPGRIP1L, RPS6KA1, FASN, PTER, ZBTB12, NUBP1, RASAL3, WDR19, TNFSF9, LETM2,
NPR1, DPM1, DHX37, BTBD1, ELAPOR1, ZNF850, ACTR1B, PWWP3A, TXNDC5, NRG1, HACL1, AADACL4, IL1RN, TMEM161B, RRM2B, BICD1, BORCS5, C15orf62, DNASE1, XRCC4, TBC1D9, RRAS, AIFM2, TLE6, NLRC5,
FAN1, RPS2, GINS1, HEATR5A, DPY19L3, PPP2R2A, UBL7, PTPN14, CRBN, ZNF697, ZDHHC6, ZNF34, CTU2, ZZZ3, ZSCAN2, TMEFF2, NSRP1, PHLPP1, ATP1B1, RCHY1, SLC66A1, COQ10A, AKR7A2, YTHDF2, DIP2B,
PCMTD1, COMTD1, ATP5F1E, DNAH12, CPEB4, RNF224, DUSP16, YAP1, AEBP2, ZMYM4, RDH11, NFATC3, TENM2, DUSP6, HESX1, CPNE8, RBM19, PIGK, ALAS1, TRIM24, CTTN, YIPF4, ALKBH4, CNTLN, CELF1,
DPM3, HERPUD1, NPHP4, FSCN2, DYNLRB2, GAB3, ZNF213, SLC35B3, HM13, ARHGEF3, MRPL9, PLEKHG2, SF1, ARHGAP10, POLR3GL, NUSAP1, PATL1, SMG9, COQ7, DPY30, SMARCA4, HGFAC, MYORG, EDEM1, MEPE,
TAX1BP1, UBE4A, DHX34, MVK, COIL, VPS36, JARID2, IL1RAP, OR2AG2, ZFP36L1, CIPC, EFNA4, ZC3H13, TOM1L1, ACIN1, ARID4A, DFFB, CDKN2C, VSIG1, ZDHHC18, VPS37D, SZT2, ZBTB6, ZXDC, SCYL3,
HPCAL1, CLOCK, NTPCR, GABRR3, ELOVL5, STOML2, GDF9, TBCB, MTERF3, EHD1, SLC26A7, INHA, DHX40, RPL27, SMARCE1, SYK, TTC21B, VEPH1, VPS37C, FBXO9, HDAC1, NKIRAS1, TSPYL2, HSCB, SAP30L,
ARHGAP35, NEK1, UBAP2, AKAP8, PAWR, PPP1CC, AIDA, CCS, PPIG, ZNF438, TTC21A, FAAP24, ERCC4, PIGG, FOSB, DMAC2, ICE2, CKAP2, RACGAP1, EML6, CCNJ, ITSN2, OR2F2, RP2, TP53I13,
KRT10-AS1, SEC61A2, TMEM243, ITSN1, ELMOD3, LRIF1, ZHX2, UNC5B, RINT1, TNFRSF11A, CBLC, NDUFB7, FLVCR2, PGLS, KICS2, DHDDS, PKN3, OR4K2, FOLR3, ZNF594, PPP4R3B, MET, COXFA4, ZKSCAN2, RNF212B,
GSE1, MAP2, WNK4, RFNG, DEXI, USP51, FAM20B, ZC3HAV1, MAPK6, SIX1, SCAF11, ELK4, CD320, PINLYP, HSF4, PLEKHA4, RBM6, C1QL1, NADSYN1, TSPOAP1, PMS1, LMNTD1, PDCD4, C11orf68, ATG2B,
TBC1D12, TNPO1, MTX1, MITD1, CDK5RAP2, XPOT, LOC112694756, ANTXRL, EXOSC4, ANK3, LRBA, SIAH1, RTCA, NR6A1, KXD1, FILIP1L, IGHV3-72, SUDS3, TACC1, GAPDH, NUP210, UBQLN4, ALG11, ATOH7, PAN2,
CRLF3, WDR37, RASGRF2, ARL4D, RSL1D1, CHPF, DNAJA2, TMEM39A, EIF2AK2, ABHD16A, TMEM45A, CNTD1, MED17, CDC20B, PUS7L, FBLN5, CSNK2B, PTEN, BICDL1, DNAJC27, SDHB, CDAN1, ANKS6, ZNF526, KIFC1,
IGBP1, MAP4K5, QRICH1, CUEDC2, FASTKD2, LRR1, HACE1, ZNF212, AMPH, STEEP1, SUN1, OR6P1, VPS50, SCAPER, BPGM, BAZ2A, AP3B1, RAB42, FBXO30, BMI1, CHPF2, TMED2, IDE, ARHGEF18, LYPLA1,
CYB5R2, ZFHX2, VPS51, ELAC1, STAT6, PLAGL2, ZBED4, CRTC1, ITPKC, OIP5, MISP3, FBXL20, RAB18, WDR4, LUC7L2, GMDS, CCNE2, LIMA1, TBX4, TMEM135, KIR3DL1, USP27X, CCDC80, CISD2, DCAF11,
POT1, DNAJC11, DCTN5, CCDC13, CUZD1, ENGASE, NDRG4, MTFMT, ANKHD1, GOLPH3, WDR77, GAS6, HOXA1, ENDOV, NUDT17, CAND1, KLHDC9, UBR3, TRIM63, VPS33A, GNAT2, HMCN1, CLDND1, NDUFA6, DDX24,
NUP205, FHL2, FBXW2, POLR3B, TM7SF2, SFXN3, SACK1G, TNFAIP8, DOT1L, ITPRID2, TEX19, DISP3, TRAF6, PIK3R1, CCDC170, DUSP1, TRIO, PLA2R1, TTC3, BTN3A3, NDUFB4, CHKA, ACP5, APOA2, KCNE2,
ENPP3, AAK1, SELPLG, MCMBP, DNAJB11, TMEM120A, NAA30, COL4A5, BRD8, WDR33, LEO1, ROGDI, CC2D1B, EPS8L2, SEC62, CZIB, BMP2K, ACADSB, C12orf60, SLC4A4, PPP4R1, SPIRE1, ZNF19, BBLN, CREB3L4,
ATP6V0C, MARCKS, RAPGEF3, SLC14A2, LAP3, TTC22, ARHGEF1, EMD, MIA2, SPAG7, C6orf52, SLC28A1, C1R, SMOC2, LNX2, CHSY3, INPP4B, KIF23, STRBP, HK3, SLC45A4, CSTF1, PIGZ, ATP11C, ZNF627,
SPEF2, KIF1B, H2AC12, KRABD2, NPRL3, PKD1L2, MBOAT1, ZNF586, MRPL20, PLIN1, UFSP2, S100A10, NT5C, KLHL5, SEPTIN11, RHOF, CFAP410, ADRM1, CNTNAP1, AFAP1L1, TMEM38A, STXBP3, CCDC85B, YBX2, ZNF335,
PGAP6, ZFYVE27, NLRP1, ALDH3A2, IRF2BP1, CLK4, SLC5A5, ZDHHC14, KIAA1328, MRM3, BCL9, LBHD1, INTS13, DDR2, FLT3LG, CDK2AP2, SYT17, EMP3, DRC7, INPP5E, STK40, TBC1D25, CALHM4, SETD4, NDUFA2,
HCN2, HIKESHI, ITGAL, RNF216, B4GALT6, CHD9, DCAF5, OR5K3, GUF1, DSTYK, KRAS, OR4Q2, SEMA4B, LMBRD2, MEPCE, AAMP, MPZ, NDUFA10, ZP1, LUC7L, VXN, CSTF2T, SERTAD1, MIX23, ZSWIM6,
MAU2, FASTK, UEVLD, PROCR, HNRNPK, ACAP2, PLEKHG5, COPS7B, HADHA, BAG2, HSD17B6, USP14, PARK7, ABCA8, AIP, FBXL5, KMT2B, ARHGEF17, CCDC86, RUSC2, CIBAR1, TMEM167B, PEX39, SYNGAP1, SLC25A27,
SPX, USF1, TFPI2, IPMK, DERA, THSD8, HIP1, CBFB, JADE2, RBM14, HBP1, TRIM14, EIF3A, TUBA8, PIPOX, CREM, TRAV23DV6, AP4E1, TAS1R1, RIN1, MBTPS1, TMEM115, GNB1L, F11R, RTN3,
RPL4, PIK3CB, BRF2, BRD3OS, PRR7, STX7, EIF2B2, POLR3H, HNRNPF, SDAD1, NT5DC1, PSTK, SPTY2D1, POC1B, CYLD, MARCHF2, PDIA6, CEP83, GPN3, SNX11, DDB2, MLH1, TRIB1, SLC26A2, DRAM2,
ATG4C, RPN2, MYL6B, C5AR1, DBNL, WDR25, FAIM2, CUX1, ERP44, ASF1A, PRPSAP1, PMEL, NBEAL1, GATAD2B, MITF, CYB561A3, NCBP1, RHOD, CLIC3, RAB2B, RALY, NCOA1, THAP8, MRPL27, IQSEC2,
SWT1, CSNK1G3, CEP72, FBXO2, PAFAH1B2, SPOCD1, LONRF1, CAPN11, H2BC13, TUBB3, H1-5, POGLUT2, SMIM7, KIAA0408, CRK, MED1, RANBP17, MLX, PRADC1, MEF2B, PARD3, CEP55, URB1, PARP6, GNG10,
RAPGEF6, EPM2AIP1, BLOC1S1, ZNF569, PADI4, OSBP2, C8orf58, AP1AR, CCDC57, TFAP2A, C5orf24, TK1, DGUOK, FSD1L, ADAP2, PLXNA3, LIME1, ZBTB1, ACTR2, DAD1, AKT1, RNF215, GTF2A1, SETD1B, RPP38,
DEFB110, ADM, POC1B-GALNT4, MAPK9, TRAPPC6B, NRXN2, ST3GAL1, COG2, UNC5CL, EPOR, ESR2, ERGIC3, ACTN1, FUBP3, ARID1A, CHD8, AP1M1, LPAR1, SERINC1, IKZF5, ATP5ME, TNKS2, TEAD2, CD99, DMBT1,
FUT4, SCRN2, GABPB2, PIK3R6, SCAND3, AIRIM, OXNAD1, CETN3, PCGF2, CEP192, FOXA3, PTCH1, MCAT, BSDC1, ZNF592, CHD2, SOCS3, PBX1, INSL6, KAZALD1, PAAF1, CRELD1, ALKBH1, RIOX1, KHK,
ABLIM3, USE1, ZNF789, MFSD12, PRPF4, DEFB115, SPECC1L, CCDC88C, SEC11A, WDFY1, CEBPD, IL15, WDR3, LARP4, ARL6, NR4A1, CCND3, CDC73, BPIFB1, REEP6, DYRK1B, MEFV, CSHL1, ADAM8, RPL6,
ECI2, S100A2, SIRT4, TMCO1, MTFP1, G6PD, GCHFR, ABHD18, HSPA5, GEMIN7, IMPG1, GLT8D2, TMEM41B, EP300, SLC12A1, UQCRC1, ARID3B, CDK9, MED18, YKT6, NAA35, HK2, PRPS1, LRRC57, TAX1BP3,
NAA80, PDCD10, KDM1B, CWC27, KCNQ2, NAXE, IREB2, UBE4B, RPP40, MID1IP1, RHEBL1, SRF, GTF2IRD1, CDC42BPG, ZC3H15, WDR24, TOR1A, NOL3, DDX39B, PIERCE2, PLD2, IFTAP, ZNF26, HNRNPUL2-BSCL2, NSMCE1,
KRTAP5-5, SSBP4, PHF12, SELENOP, ASAP1, SHFL, SERPIND1, SUB1, PPIF, RTEL1, HEG1, STX3, AGO1, PRR11, ANGEL2, FBXL13, KHDC4, TOX3, WDR62, DNAAF5, ZSWIM3, LRRC42, VSIG10, TBC1D7, RELCH,
AKTIP, CLEC4C, TRAPPC4, PRR14L, WASL, PRPF31, AHCYL1, ZCCHC14, WARS2, FAM135A, RPS6, H2BC26, FARSA, PCSK9, COLQ, MAP1A, TRO, MYOF, ADAMTSL5, ABRAXAS2, HGSNAT, HSPB8, APMAP, RPL36AL, STATH,
CDK5RAP1, EIF4EBP3, MCM8, ZNF746, BUB1B, PXN, CAD, TM6SF1, CDK8, COG7, PURA, PLEKHA3, DRP2, EFL1, ASIC1, CNOT2, SRD5A3, WHR1, YPEL2, ALG5, CEP44, BAIAP2L1, NCOR2, HECTD1, GOLGA7,
TMEM132A, MYO7B, ODC1, FPGS, POLR2L, ASAP2, RBBP9, NRBF2, MGMT, RPL24, RAP1B, KLHDC3, ARMC6, KCTD20, SETD5, BRICD5, STX10, SSBP2, ATP2C2, WRNIP1, ZNF260, CSRNP2, LINC03043, PMP22, CGN,
DDX49, TAF1B, PPP1R8, SCRT1, PPFIA4, ADGRL2, DET1, KHDC1, CCKAR, CBX2, SAYSD1, OSGIN2, KTN1, RAB28, ZNF865, NT5DC2, ZNF527, ARF1, RPL18A, CDC42EP2, MND1, DENR, CHAC2, TEKTIP1, SLC35A3,
KIFBP, OSBPL3, SAPCD2, CDHR3, TM7SF3, ATP2C1, TSSK6, TMEM230, TENT4A, RB1, COMT, AFG2A, PHKB, THOC5, LIPJ, GPI, MS4A4E, XRN2, NFAT5, VMO1, FASTKD4, CEBPA, ZFYVE1, DTWD1, KPNA1,
TAF7, TMSB10, SLC26A1, COA4, KIF15, SLC25A36, CRYBA2, SHMT1, NKAIN4, INO80C, FZD4, MYLK2, CHML, COL11A1, POLR1F, CFAP210, PRDX6, GTPBP4, PRKAG3, ATP10A, RPP14, RPAIN, KHDRBS1, NIBAN1, XPO1,
CACNA1D, EXOC5, JPT2, STUB1, CCDC122, GRHPR, PKIG, RFXANK, CXCL13, GPC3, DDC, PSMD5, SPATA6L, RABEPK, SCO2, NCOR1, CDYL, SEC23A, MAP2K3, TECPR1, CLSTN1, DNAAF11, HIRA, OR52N5, EYA3,
DPP9, MZB1, GDE1, SMC1B, GRWD1, BBOX1, RFX3, ALDH18A1, IP6K1, GPR35, TMEM9B, TMEM268, NDUFB9, TALDO1, H2AC20, BNIP3L, MRPL36, SRSF11, TAF1A, ACBD6, ISCA1, HNRNPH2, MFSD2B, ATP6V0A2, LYSMD1,
SART1, ANKRD46, NFKBIA, CEP63, VCP, GAA, SLFN12L, TBX2, SDCCAG8, CYSRT1, CEP170, LGR4, BTF3L4, DNAJC25, POLE4, SIDT2, BDH1, SECISBP2L, TRAF2, MYCN, COX17, CCNB3, MLF2, AVPI1, TCF4,
DNAJC1, DUSP4, NHLRC3, ZNF182, ZFX, RGL2, FBXO5, NEK9, MAPT, GLB1, HMG20A, XPO6, ZNF497, CSH2, SNTB1, TGIF1, CEP135, NEU1, DCSTAMP, CNNM4, CWC15, EIF1AD, NUDCD3, RPL18, PRSS23,
TRAPPC8, TRIML2, LMO4, HSPH1, PHF14, WDR70, PURB, NIPA2, ATAD3A, CFD, HOMEZ, SMIM35, MFN2, ABHD13, NOD1, CLMN, SHOC2, YY1AP1, MAB21L3, IFT46, RNF151, KLHDC4, HAUS8, DDIT4, AKR1C3,
TVP23C, MAPRE3, BOP1, ZFP1, TEFM, NFRKB, TAB3, DCLRE1B, MYO1G, PTPN2, CEP78, CNOT6, KLHL12, ZNF724, TMEM40, PLEKHH1, DSCC1, INAFM1, FGFBP3, GHRL, SPATS2L, MVD, NAA40, USP16, WDR13,
TAF13, IER3, SMIM10, KAT6A, DKC1, TRIM2, UBXN6, ZFYVE19, CS, DIS3L, SGSM2, CTPS1, PKIA, SET, RPS3A, ZNF25, TYK2, RAB34, CLN5, PATL2, KIF25, USP6NL, ZNF449, FCRL4, ACER3,
PLAG1, DLX5, BSN, HOXC13, SCGB2B2, COL21A1, CDKN2B, RBM25, TRIM41, ACER2, S100A1, CFAP144, C10orf143, ZNF513, RAB5C, COX6B1, WEE1, DDX5, F10, IMPACT, SLC38A11, GABPB1, NCLN, DPP7, PSMD10,
ZBTB3, UBR1, PHF10, ACSF2, GSTA1, PPEF1, CCDC138, SLC3A2, BIN1, MKRN2, BCL9L, SMAD5, FOXP2, CLN8, UPF3B, PDE3A, HMHB1, CABIN1, RBM12, PDXK, DBR1, TMEM221, ANKRD1, HMOX2, ANKRD34A,
CLEC7A, BANF2, PPP6C, MRPS10, IMMP2L, OSGIN1, GRM8, ABCD3, CDK7, ACTR3, ZNF543, RBIS, AHCTF1, WRAP53, FNBP4, AP4B1, ZNF646, LGR6, MACIR, DHX36, NELFB, SRPK1, OSBPL8, SIRT5, TSTD2,
C1orf232, TMEM9, ABCC2, ZNF233, NUTM1, ZNF605, ZDHHC5, UQCR11, IFITM3, RXFP4, NT5DC3, NFKB2, CMPK1, PARP14, LRRTM3, EPHX1, CYTH3, RAB11FIP2, CPLX1, HPF1, PLD3, MYL6, VPS25, PPP1R12B, ATAD3B,
PLEKHH3, FOXL1, NCR2, MTERF1, FANCM, HSPB3, EAPP, RORA, RPAP3, FIG4, CHLSN, RNPC3, PRR12, EFCAB11, USB1, DNM1L, SELENOH, MANF, CFB, TWF2, RNF11, NXPE3, IQCF1, ZNF317, C1orf174,
ODF2L, P2RY12, GRAMD4, ZSCAN21, FBXL17, ZKSCAN3, RPL7A, RELA, RSBN1L, OR8J3, CSTB, ACADM, LSS, TZMP1, IDS, SAP30, CCDC50, LACTB2, CLASP1, CDT1, ANKRD13D, SRP9, DPYS, TMEM222, TRIM16L,
PIGN, TM2D3, GTF2E1, TAMALIN, TRAPPC10, NECAP2, UBAP1, TMEM33, FMO4, TOMM40L, RANBP10, IL12A, OXSR1, KHDRBS3, DNAJB5, DBF4, SEC23B, NIT2, PLXNA2, AQP7, GEMIN8, MATN1, HDGF, CPEB2, SSH3,
TMEM250, C11orf71, CSNK1G1, FXR2, RCC1, FAR1, PSMA4, QSOX1, SLC39A3, PTK2, RARS2, LIG1, KRT6C, SRSF8, STAT1, ARL2-SNX15, VSIG10L, CCNQ, ASB3, JADE1, TMEM14C, SPART, FBH1, MPLKIP, SLC27A5,
SLC51B, ACYP1, POFUT2, CLTC, ATP6V0E1, EXOSC9, PRR5, EXOSC1, ZIC4, IVNS1ABP, RIDA, DNAH11, EVI5, GDAP2, SERP1, ICAM1, TMEM126B, CTDSP2, B4GALT5, TNRC18, GIN1, HAUS5, TP53BP1, NDUFS7, C9orf40,
GNG3, PGCKA1, QTRT1, TET3, CFAP77, KMT2A, RICTOR, HSH2D, IKZF4, VRK2, KRTAP6-2, ASPM, SH3GLB2, GANAB, TBK1, TMEM143, ARL15, RCL1, LRRC61, SGPP1, C6orf62, ISOC2, DOCK7, RPS6KB1, ARHGAP32,
G2E3, C1orf50, NTAQ1, B4GALT4, DPP4, PIDD1, PPP1R35, HNRNPUL2, TTC31, LPAR6, RALGAPB, FAM156A, ZNF408, SMPD1, RPL15, RP1, MOB2, RIMOC1, RBM27, CSRNP3, UBTD1, ETF1, BMP6, H1-0, SPECC1,
PHF23, EDEM3, TPM4, TMPPE, OTUD6B, RAPGEF1, HNRNPDL, PRICKLE4, SYNGR4, EXTL1, SLC30A1, CYP20A1, NUBPL, ZNF579, NAF1, S100A16, ZSCAN16, BPIFB2, CLIC4, LRP6, TFAP4, ATXN1, TBC1D17, EMC1, PDLIM2,
UBLCP1, CNBP, ITPR1, TCTN3, DCAF12L2, TOX4, PIF1, CEP290, PEX19, TRBV5-1, STK38L, DR1, CENPB, MISO1, PPP4R3A, ARPC3, RAD54L, FBXO31, DDX23, BICRA, MRPL47, LBP, ATP5PD, DNASE2B, TMA16,
DPH2, AGBL3, SLC35E1, MCM9, CYB5A, KNTC1, YTHDF3, DDX17, ZNF786, HSPA1L, HNRNPLL, LRRFIP2, AP3M1, FMR1, PDZD2, RASSF4, COG8, RGP1, CISH, RAB40C, BNIP3, CXXC1, C2CD5, CDK14, NMNAT1,
DHX58, MRPL57, POLD1, C6orf132, CALHM3, AP2A2, GRAMD1C, MED16, RABGAP1L, PPHLN1, CASP9, SNRNP27, TYMP, BZW2, SMIM14, SETD7, DEAF1, JPH2, LGALS1, SRBD1, FAM8A1, GDI2, TDP1, HOXD3, ATXN10,
FZD8, SCG5, PFKFB2, COQ10B, FOXN2, DRAM1, ZXDB, SUSD2, LLPH, PET100, FRAT2, MTMR14, FAM81A, INTS14, TJAP1, RANBP9, POLR1B, DNM1, GBP1, XKR9, SPCS2, KLF2, PTGR1, AP5Z1, MDFIC,
RAD50, SRRM5, INO80B-WBP1, ACVR1B, PUS10, PODXL2, ABHD10, RMND1, GPR160, NFKBIL1, ENTR1, ZP3, ATAD1, RNF115, MRPL28, PRKAB1, BAD, FNDC3A, CAB39, GADD45GIP1, ERAP1, GIMAP6, PYCR3, SUPV3L1, CATSPERG,
F2RL3, OSGEPL1, PIP4K2B, SLC16A13, TROAP, KPNA7, CNIH4, SRCAP, TRAV4, ZSWIM4, KRT17, TMED7, ST7, TRAF4, KRT7, FZR1, ATP5MF, AHSA1, RPS6KC1, TARDBP, TANGO2, COL12A1, STIP1, DEDD, GPRC5C,
AFMID, UMPS, SAR1B, HYKK, DSC3, PRPF40A, PAK1, TRMT1L, ZC3H3, ERBIN, BDH2, SULT1A2, UBXN4, GRM3, AHCY, MAP3K11, INPP5A, SAMM50, PANX1, NDUFAB1, MT1X, TRMT1, GCA, CSTL1, WDR75,
GLTPD2, BIVM-ERCC5, RPS6KA5, CHST13, NOLC1, ZNF558, ALPK2, MAK16, M6PR, RXRG, AFDN, NDST2, HAGH, ZMAT5, PML, PAXIP1, C8orf76, UBE2J1, CEP350, CCDC107, SEC13, ANTXR1, DCAF13, SPRTN, TMEM45B,
TOLLIP, MED20, CARMIL1, ADAT2, CHST8, ACAA2, TSPAN9, MARK3, SLMAP, COL25A1, CYP1A1, RAB11FIP3, PRC1, TENM4, SMUG1, RNF223, FADS3, SDF4, PLEKHM1, TENT5B, IPO4, TOMM22, AK7, MYO5C, SATL1,
ENTPD5, GMPPA, LAPTM4A, CCDC146, ARHGAP26, ZNF490, ETFA, DTWD2, AP2M1, BST2, EIF4EBP2, HMGN2, FAM237B, RBPMS, CCDC150, ACSL6, EFNA1, HSP90B1, DTL, CPTP, INPP5B, WDR1, TUSC3, METTL21A, TMIGD3,
VPS52, FBXW5, GIPC2, LENG8, ZYX, RAD51B, SGTB, TRIM4, ZBTB49, OR8J1, ZC3H14, TXN, CTCF, SORD, TUBD1, NUP133, LONP2, H2BC3, KCTD9, SUN2, TEX38, PLS3, KDM5B, CSK, LPCAT4,
DPYSL5, POLR3A, GRK2, NAA15, CD163, PDZK1IP1, PSIP1, SZRD1, ADRA1D, ONECUT2, FAM111A, OCEL1, TRAIP, HPD, AZI2, RPS10, EXD3, LRRC25, RBM18, C4orf46, TRMT5, MED25, MFSD1, CCNG1, SCAI,
TMUB2, SLC30A8, PTRH2, CHMP2A, ISX, ALKBH3, SNRPB, CAMKMT, NUP42, SLC22A11, AAGAB, TECR, CSKMT, SLC38A10, DHRS7, NPW, EPC2, TINAGL1, CASK, WWTR1, OFD1, DHX30, SERBP1, QPCTL, VARS2,
CNTN1, KDM8, MRPL24, FAM32A, SH3BP1, ADHFE1, AHCYL2, HNRNPAB, TTLL6, TAS2R14, TAFA2, HES1, ANK2, BRMS1, MDC1, DESI1, HBS1L, GUCY1B1, PYGL, PTGR2, CCDC127, CARM1, TASOR2, EPS8, UTP25,
TMEM126A, TLX3, PSME3, PCYT2, CBR1, MRPL17, HGH1, MRS2, DYNLT3, VIPAS39, EIF2D, RPS16, SLC43A1, MYL12A, CYFIP1, DEFB1, ZNF669, ANKFY1, CFAP221, TOR4A, YIPF5, GCNT3, CDH18, WBP1, HMGXB3,
AMBRA1, PTK2B, TAF1C, KIF18A, FAM117A, STMP1, CTIF, DGKI, ZNF354B, MCPH1, AURKB, CHMP1A, MCOLN1, ZNF398, SRXN1, SLC25A25, KPNA3, RCC2, TMEM47, CCDC33
